Organism: Homo sapiens
Source: Enrichr library Rummagene signatures
Set type: gene sets mined from supplementary tables of open-access papers
Resource: https://rummagene.com/

Labelled down (216):
ACAA2, ADAP2, ADCK2, ADCY2, ALDH1L1, ALDH4A1, ALOX5, ALPG, ALPI, ALPP, AOAH, AP1S1, APOOL, ARHGEF15, ART1, ASF1B, BIRC5, BUB1, BUB1B, C1QA, C3AR1, CACNA1G, CADM3, CAPG, CARD9,
CASP1, CCL4, CCL4L1, CCL4L2, CCL5, CCNA2, CCNB1, CCNB2, CCR1, CD14, CD163, CD226, CD38, CD68, CD86, CD93, CDC20, CDC25C, CDC42EP3, CDC45, CDC6, CDCA8, CDK1, CDKN3, CEBPD,
CEBPE, CENPA, CENPM, CHST15, CHURC1-FNTB, CLEC5A, COCH, COL18A1, COL6A2, CSF2, CTSG, CX3CR1, CXCL1, CXCL2, CXCL3, CXCR3, CYP1B1, DHFR, DHFR2, DLX4, DMXL2, DNAAF1, E2F1, E2F2, E2F8,
EGR2, ELANE, ELL2, ENC1, ERMAP, ESPL1, FEN1, FGF21, FGGY, FGL2, FGR, FNTB, FPR1, G0S2, GALNT12, GDF3, GGT5, GIMAP5, GINS2, GM2A, GPC5, GPR18, GPR65, GTSE1, H3C13,
H3C14, H3C15, HAL, HMMR, HNMT, HOMER3, HPSE, IFI30, IGFBP2, IGFBP7, IGLL1, IGLL5, IGSF6, IL1B, IL1RN, IL2RB, IST1, ITGA2B, ITGAM, KIF18B, KIF20A, KIFC1, KLK6, LAMA4, LARP7,
LETM1, LGALS1, LGALS2, LGALS3, LIG1, LMNB1, LRP2, LRRC49, MAFB, MAPK13, MEGF6, MELK, MINPP1, MMP9, MOGS, MOSPD3, MRC2, MS4A3, MS4A4A, MS4A4E, NCAPG, NCF2, NDRG2, NIPAL3, NPAS3,
NR4A1, NUSAP1, ONECUT2, ORC1, OSGIN2, P2RX5, PALB2, PASK, PHLDA1, PILRB, PLAA, PLK1, POLA2, POLM, PPP1R12B, PPP3CC, PRDM1, PRKG2, PRMT7, PRTN3, PRUNE1, PTGER3, RAD51, REST, RRAD,
RRM2, S100A8, S100A9, SAC3D1, SAMHD1, SCNN1A, SCNN1G, SERGEF, SHCBP1, SIRPA, SLC11A1, SLC15A3, SLC16A6, SLC22A4, SLC6A6, SMC1A, SMC2, SPATA6, STX11, TEP1, TEX14, THOC5, TLR2, TMEM161A, TMEM53,
TNFAIP6, TNS1, TOP2A, TPI1, TUBB2B, TYMP, TYMS, UBE3B, USP46, UTP25, VAMP1, VCAN, VDR, VSIG4, YES1, ZWINT

Gene set: PMC6421631-LSA-2018-00207 TableS2.xlsx-LSC down-CEP112
Study: PMC6421631
